microRNA set: apoptotic process involved in development
Species: Mus musculus
Database: miEAA, miRPathDB GO Biological process mature

microRNAs (6):
- mmu-miR-201-5p
- mmu-miR-152-3p
- mmu-miR-148b-3p
- mmu-miR-125b-2-3p
- mmu-miR-148a-3p
- mmu-miR-1960
